Organism: Mus musculus
Source: UniBind robust binding sites (part 4 of 4)
Method: ChIP-seq peaks with a well-placed motif match, within 1000 bases of a transcription start site; from most of the collection's experiments

Genes with a site, most supported first, continued:
ENSMUSG00000074513, Fbxw7, Gatb, ENSMUSG00000085527, Cd1d1, Etv3, Mettl25b, Isg20l2, Bcan, Gpatch4, Naxe, Iqgap3, Mir3093, Gm3764, Mir9-1, Cct3, Tsacc, Smg5, Mir7011, Lmna, Mir1905, Ubqln4, Lamtor2, ENSMUSG00000074479, Ssr2,
Arhgef2, ENSMUSG00000093390, Clk2, Thbs3, Mir92b, Muc1, Efna1, Efna3, Adam15, Zbtb7b, Pygo2, Adar, Chrnb2, She, Hax1, Gm19710, Ltap1, Ubap2l, Gm53012, Rab13, Rps27, Gatad2b, ENSMUSG00000105350, Ints3, Npr1,
Ilf2, Chtop, Them4, Lingo4, Tdrkh, ENSMUSG00000097515, Gm42463, Pogz, Psmb4, Psmd4, Mir8099-1, Gm128, Prune1, Mindy1, ENSMUSG00000104646, Hormad1, Ensa, Mcl1, Ca14, Plekho1, Otud7b, Sf3b4, ENSMUSG00000097204, H2ac21, H2ac20,
Gm15444, ENSMUSG00000106431, H4c14, Gm38227, Gm42743, H3c13, H2bc18, ENSMUSG00000095701, Gm21960, Txnip, Rbm8a, 6330549D23Rik, Pex11b, Gm42957, Pias3, Prkab2, Pde4dip, Phgdh, Zfp697, Tbx15, Man1a2, Ptgfrn, Igsf3, Slc22a15, Tspan2,
Tspan2os, Sike1, Syt6, Hipk1, Dclre1b, Ap4b1, Gm43064, Rsbn1, Phtf1, Phtf1os, Magi3, Lrig2, ENSMUSG00000105659, Gm24223, Rhoc, Cttnbp2nl, Kcnd3, Kcnd3os, Inka2, Rap1a, Dram2, Cept1, Lrif1, Kcna3, Kcna2,
Kcnc4, Slc6a17, Strip1, ENSMUSG00000078604, Ahcyl1, Csf1, Gstm5, 4933431E20Rik, Gstm1, Gnai3, Amigo1, Sypl2, ENSMUSG00000105961, Psma5, ENSMUSG00000085102, Sort1, Gm12523, Psrc1, Gm12522, Celsr2, Cfap276, Elapor1, Tmem167b, Wdr47, Clcc1,
Stxbp3, Eeig2, Slc25a24, Gm19391, Vav3, Ntng1, S1pr1, Gm9889, Dph5, A930005H10Rik, Cdc14a, Dbt, Agl, Plppr4, Snx7, Rwdd3, Tlcd4, Abcd3, Arhgap29, ENSMUSG00000057359, Mir760, ENSMUSG00000105057, Bcar3, Gm43569, Fnbp1l,
Pde5a, Synpo2, Prss12, ENSMUSG00000105784, Ndst3, Tram1l1, Larp7, Zgrf1, Neurog2, Tifa, Fam241a, Pitx2, Elovl6, Gm35986, Pla2g12a, Casp6, Col25a1, Ostc, Lef1, Lef1os1, Papss1, Aimp1, Tbck, Npnt, Tet2,
Gm42567, Cxxc4, Mir1895, ENSMUSG00000097911, Cenpe, Nfkb1, Ppp3ca, Dnajb14, Lamtor3, Gm43689, Mir1956, Tspan5, Stpg2, Unc5c, ENSMUSG00000089737, Bmpr1b, Gtf2b, Sh3glb1, Ddah1, Bcl10, Ssx2ip, Ctbs, Rpf1, ENSMUSG00000048652, Prkacb,
Ttll7, Gm43573, ENSMUSG00000105698, Gipc2, ENSMUSG00000097293, Usp33, Ak5, Pigk, St6galnac5, St6galnac3, Acadm, Ptger3, 1810013D15Rik, Cth, Ankrd13c, Lrrc7, Tmem68, Tgs1, Rps20, Gm24016, Plag1, Chchd7, Penk, ENSMUSG00000085996, Fam110b,
Sdcbp, Nsmaf, ENSMUSG00000086052, Rab2a, Chd7, Ndufaf6, Trp53inp1, Ints8, Dpy19l4, Tmem67, Rbm12b2, Otud6b, Pip4p2, Necab1, Decr1, Nbn, Ripk2, Parail, Cpne3, Pnisr, Faxc, Pou3f2, ENSMUSG00000107859, Ndufaf4, ENSMUSG00000046219,
Gm11906, Manea, Map3k7, Casp8ap2, Lyrm2, Ankrd6, Rragd, Ube2j1, 4933421O10Rik, Srsf12, Rngtt, Gm11934, Akirin2, Smim8, Mob3b, C9orf72, ENSMUSG00000084828, Ndufb6, B4galt1, Aqp3, Nol6, Ube2r2, Dcaf12, Fam219a, Dnai1,
Rpp25l, Vcp, ENSMUSG00000096974, Tesk1, Arhgef39, Tpm2, Gba2, Rgp1, Hint2, Glipr2, Gne, ENSMUSG00000086211, Zbtb5, 1700055D18Rik, Polr1e, Dcaf10, Slc25a51, Tmod1, Xpa, Nans, Coro2a, Anks6, Galnt12, Col15a1, ENSMUSG00000087500,
Tgfbr1, Nr4a3, Plppr1, Zfp189, Mrpl50, Rnf20, Grin3a, Fktn, Klf4, Ctnnal1, Frrs1l, Txn1, Lpar1, Dnajc25, ENSMUSG00000092345, Gng10, Ugcg, Inip, Slc31a1, Fkbp15, Prpf4, Cdc26, Wdr31, Pole3, 4933430I17Rik,
Col27a1, Whrn, Megf9, Gm11234, Frmd3, Dmac1, Ptprd, B230208B08Rik, Mpdz, Zdhhc21, Ttc39b, Sh3gl2, Rraga, Plin2, Rps6, Slc24a2, Mllt3, Gm12631, ENSMUSG00000094498, Gm13283, Dmrta1, Caap1, Plaa, Ift74, Mysm1,
ENSMUSG00000086251, Jun, Nfia, 0610025J13Rik, Tm2d1, ENSMUSG00000088548, Patj, L1td1, Kank4, Alg6, Itgb3bp, Ror1, Cachd1, Jak1, Leprot, Pde4b, Oma1, Dab1, Prkaa2, Plpp3, Pcsk9, Cimap2, Ssbp3, Cyb5rl, Mrpl37,
Tmem59, Tceanc2, Ndc1, Glis1, ENSMUSG00000092723, Magoh, Czib, Podn, Scp2, Zyg11b, Coa7, Gpx7, Orc1, Prpf38a, Txndc12, Nrdc, Eps15, 9630013D21Rik, Dmrta2, ENSMUSG00000085256, Foxd2, Foxd2os, Foxe3, Stil, Tal1,
Efcab14, Faah, Nsun4, Lrrc41, Uqcrh, ENSMUSG00000028700, ENSMUSG00000028698, Mast2, Ipp, Tmem69, Nasp, Akr1a1, Tesk2, Mutyh, Toe1, Hpdl, Hectd3, Eif2b3, Ptch2, Plk3, Rps8, Gm26330, Snord55, Kif2c, ENSMUSG00000095676,
Tmem53, Armh1, Slc6a9, St3gal3, Ptprf, Elovl1, Cdc20, Ebna1bp2, Cfap57, Svbp, P3h1, AU022252, Ppcs, Zmynd12, Rimkla, Frg2f1, Hivep3, Foxo6, Scmh1, Kcnq4, Rims3, Zfp69, Smap2, Gm23540, Zmpste24,
Mfsd2a, ENSMUSG00000086443, Ppie, Bmp8a, Akirin1, Fhl3, Gm12915, Mtf1, Yrdc, 1110065P20Rik, 1700125G02Rik, Cdca8, Airim, Rspo1, Gm32371, Gnl2, Snip1, Meaf6, Gm12932, Grik3, 2610028E06Rik, Stk40, Eva1b, Mnmip1, Map7d1,
Ago1, Clspn, 5730409E04Rik, Zmym4, Dlgap3, Smim12, Gja4, Gjb5, Phc2, Zfp362, Trim62, Azin2, Ak2, Rnf19b, 1700086P04Rik, Hpca, Yars1, S100pbp, Nhsl3, Sync, Rbbp4, Zbtb8os, Zbtb8a, Tssk3, Fam229a,
Marcksl1, Tmem234, Eif3i, Txlna, Tmem39b, Ptp4a2, Spocd1, Adgrb2, Col16a1, ENSMUSG00000085517, Hcrtr1, Pum1, Sdc3, Ptpru, Mecr, Tmem200b, Gm12992, Gm50475, Gmeb1, Snora44, ENSMUSG00000064949, Snora16a, Snhg12, ENSMUSG00000105911, Trnau1ap,
Rcc1, Snora73b, Phactr4, Med18, Sesn2, Gm12981, Dnajc8, Eya3, Xkr8, Smpdl3b, Fam76a, Wasf2, Gpr3, Map3k6, Wdtc1, Slc9a1, Mir5122, Trnp1, Kdf1, Gpatch3, Gpn2, Zdhhc18, Rps6ka1, Dhdds, Gm13061,
Ubxn11, Sh3bgrl3, Pafah2, Aunip, Mtfr1l, Selenon, Man1c1, Tmem50a, Syf2, Pnrc2, Fuca1, Lypla2, Pithd1, Eloa, ENSMUSG00000059291, Id3, E2f2, Asap3, Luzp1, Kdm1a, Wnt4, Rap1gap, Rap1gapos, Eif4g3, Sh2d5,
Pink1, ENSMUSG00000098364, AB041806, Mul1, Camk2n1, Pla2g2c, Ubxn10, Otud3, Htr6, ENSMUSG00000110296, Micos10, Akr7a5, Slc66a1, Mrto4, Emc1, Ubr4, Iffo2, Igsf21, Sdhb, Mfap2, Crocc, Fam131c, Zbtb17, Spen, Plekhm2,
Casp9, Tnfrsf8, Gm42346, LOC118568704, Zfp981, Gm21411, 2510039O18Rik, Agtrap, Mad2l2, Draxin, Fbxo6, Fbxo44, Fbxo2, Disp3, Ubiad1, Exosc10, Tardbp, Casz1, Cenps, Pgd, Ube4b, Lzic, Nmnat1, Ctnnbip1, Clstn1,
Tmem201, Slc25a33, Spsb1, H6pd, Gpr157, Eno1, Rere, Gm16079, Errfi1, 1700045H11Rik, Park7, Per3, Vamp3, Thap3, Phf13, Zbtb48, Nol9, Tas1r1, Plekhg5, Gpr153, Icmt, Chd5, Trp73, Wrap73, Tprg1l,
Megf6, Hes5, Gm20421, Plch2, Rer1, Morn1, Ski, Slc35e2, Mib2, Tmem240, 1500002C15Rik, Ccnl2, Acap3, Pusl1, Ube2j2, C1qtnf12, Tnfrsf4, Gm16008, 9430015G10Rik, Agrn, AW011738, Fam133b, Gm43017, Gatad1, Fzd1,
Cdk14, Cldn12, Gtpbp10, Adam22, Rundc3b, Tmem243, Elapor2, Gm15734, Grm3, Sema3d, Pclo, Cacna2d1, Magi2, 4921504A21Rik, Gm29254, Rsbn1l, A630072M18Rik, Pmpcb, Reln, Gm42948, ENSMUSG00000088359, Tomm7, Hycc1, ENSMUSG00000086769, Cdk5,
Slc4a2, Fastk, Tmub1, ENSMUSG00000105858, Agap3, ENSMUSG00000104190, Chpf2, Smarcd3, Nub1, Rheb, ENSMUSG00000090671, ENSMUSG00000105422, Dpp6, Gm26608, En2, Nom1, Dnajb6, ENSMUSG00000053121, Tyms, Garem2, 3110082J24Rik, Hadha, Hadhb, Selenoi, Kcnk3,
Dpysl5, Khk, Cgref1, ENSMUSG00000101678, Gtf3c2, Eif2b4, Snx17, Nrbp1, Gm9970, Krtcap3, Gpn1, ENSMUSG00000107142, Mrpl33, Prr14l, Depdc5, Maea, Slbp, ENSMUSG00000106834, Tmem129, Tacc3, Fgfr3, Letm1, Nicol1, Gm43458, Tnip2,
Sh3bp2, Add1, Mir7036b, Dok7, Lrpap1, E130018O15Rik, Hmx1, Cpz, Trmt44, Gm15650, Ablim2, Sorcs2, Grpel1, 2210406O10Rik, Mrfap1, Man2b2, Ppp2r2c, Wfs1, ENSMUSG00000088707, Crmp1, Nsg1, Wdr1, Rab28, Nkx3-2, Bod1l,
Cpeb2, Gm42413, Med28, Ncapg, 1600023N17Rik, ENSMUSG00000029089, Adgra3, Gm42460, Lgi2, Pi4k2b, Zcchc4, Anapc4, Sel1l3, Gm40304, Pcdh7, 4932441J04Rik, Arap2, Rell1, Klf3, ENSMUSG00000097640, ENSMUSG00000106205, Fam114a1, Mir574, Ugdh, Gm43323,
1700126H18Rik, Tmem33, Gm40314, Atp8a1, Gm5108, Gabra2, Atp10d, Fryl, Usp46, Scfd2, Fip1l1, Chic2, Pdgfra, Kdr, Cep135, Epha5, Ythdc1, Grsf1, Dck, Slc4a4, Mthfd2l, Parm1, Rchy1, Thap6, Naaa,
Scarb2, Ccng2, Mrpl1, Fras1, Prdm8, Fgf5, Cfap299, Prkg2, ENSMUSG00000089809, Gm17092, Enoph1, Mrps18c, Helq, Gm43511, Cds1, Ptpn13, 1700016H13Rik, Aff1, Klhl8, Hsd17b11, Pkd2, Zfp951, Lrrc8c, Lrrc8d, Barhl2,
Gm26872, Gm26692, ENSMUSG00000105421, Gfi1, ENSMUSG00000090030, Mtf2, Dr1, Pigg, Gm43081, Tmem175, Gak, Dgkq, Fgfrl1, ENSMUSG00000106028, Crlf2, A430073D23Rik, Golga3, ENSMUSG00000086247, Fbrsl1, Ddx51, Noc4l, Ulk1, Chek2, Hscb, Mn1,
Tpst2, Tfip11, Sez6l, Grk3, 2900026A02Rik, 1700069L16Rik, Ficd, Sart3, Iscu, Selplg, Gm17122, Ssh1, Svop, Usp30, Alkbh2, Mmab, Mvk, Fam222a, Trpv4, Gltp, Tchp, Git2, Ankrd13a, 4930515G01Rik, Hnf1a,
ENSMUSG00000086054, Pop5, Dynll1, ENSMUSG00000086368, Srsf9, Gm13832, ENSMUSG00000094377, ENSMUSG00000096243, Pxn, Rab35, 1110006O24Rik, Bicdl1, Prkab1, Srrm4, Taok3, Vsig10, ENSMUSG00000072688, Gm15727, Wsb2, Fbxo21, ENSMUSG00000088085, Tesc, Gm42545, Fbxw8, Med13l,
Tbx3, Plbd2, Drc10, Tpcn1, Rasal1, Mapkapk5, Adam1a, Gm42878, Aldh2, Gm42879, Acad12, Sh2b3, Pheta1, ENSMUSG00000104719, Pptc7, Anapc7, P2rx7, Rnf34, Gm44574, Orai1, ENSMUSG00000106555, Rhof, Gm38102, AI480526, 4932422M17Rik,
Gm15751, Clip1, Gm42651, Zcchc8, Kntc1, Rsrc2, Denr, Ccdc62, Hip1r, Vps37b, ENSMUSG00000106261, Arl6ip4, Pitpnm2, Mphosph9, Mtrfr, Sbno1, ENSMUSG00000099144, Rilpl2, Rilpl1, Gm43034, Atp6v0a2, Rflna, Slc15a4, Gm43474, Tmem132d,
Mmp17, Mrps17, Nipsnap2, Chchd2l2, Gusb, Crcp, Asl, Galnt17, Gm28616, Castor2, Gm15627, Rcc1l, B230377A18Rik, Gtf2ird1, Gm42882, Clip2, Gm42884, Rfc2, Limk1, Mettl27, Stx1a, Bud23, Dnajc30, Vps37d, Mlxipl,
Nsun5, Hip1, Tmem120a, Styxl1, Mdh2, Ssc4d, Dtx2, Lrwd1, Alkbh4, Prkrip1, Cux1, Vgf, Ufsp1, Mir8116, Trip6, Slc12a9, Gm43012, Ephb4, Actl6b, Pcolce, Sap25, Agfg2, Nyap1, Spacdr, Cops6,
Ap4m1, Mcm7, Mblac1, Trappc14, 6330418K02Rik, Zfp68, Gm42815, 6330403L08Rik, Prkar1b, Sun1, Ints1, Psmg3, Gm26938, Elfn1, Mad1l1, Mrm2, Nudt1, Amz1, Gna12, Radil, Slc29a4, Zfp316, BC030343, Grid2ip, Rac1,
Fam220a, Smim10l3, Cyth3, Ccz1, ENSMUSG00000093856, Bri3, Baiap2l1, Dmrt1i, Trrap, Arpc1b, Atp5mf, Wasf3, Usp12, ENSMUSG00000104845, Rasl11a, Mtif3, Lnx2, Gsx1, Cdx2, Pan3, Gm15721, Katnal1, Gm15409, ENSMUSG00000108207, Gm43332,
ENSMUSG00000106674, B3glct, N4bp2l1, Vps50, Sgce, Peg10, Ppp1r9a, Dync1i1, Sem1, Rpa3, Umad1, Gm45062, Glcci1, A430035B10Rik, Ica1, Nxph1, Thsd7a, Gpr85, Foxp2, Mdfic, Tes, Gm15473, Met, St7, ENSMUSG00000098525,
ENSMUSG00000098567, ENSMUSG00000098874, Cttnbp2, Lsm8, ENSMUSG00000106874, Kcnd2, Tspan12, Gm30270, Cped1, Ptprz1, Cadps2, Wasl, Tmem229a, Arf5, Lrrc4, Prrt4, Calu, Flnc, Atp6v1f, Kcp, ENSMUSG00000097137, Zc3hc1, Klhdc10, 1700012C14Rik, Tmem209,
Ssmem1, Mest, Copg2, ENSMUSG00000085321, Lncpint, Mkln1, Mkln1os, Podxl, Plxna4, Chchd3, Agbl3, Cyren, Slc23a4, Dgki, Creb3l2, D630045J12Rik, Zc3hav1, Ubn2, Klrg2, Clec2l, Tbxas1, Kdm7a, Gm49041, 8030453O22Rik, Adck2,
Dennd11, Ephb6, Fam131b, Zyx, Gm44284, Epha1, Rny1, Zfp786, Zfp282, Zfp212, Zfp783, Zfp467, Gimap9, Igf2bp3, Tra2a, Ccdc126, Fam221a, Stk31, Gsdme, Osbpl3, Gm6559, Nfe2l3, Hnrnpa2b1, Cbx3, Snx10,
Hoxa1, Hotairm1, ENSMUSG00000098537, ENSMUSG00000085696, Hoxa5, Evx1, Evx1os, Tax1bp1, Gm43966, Jazf1, Creb5, Gm16499, Tril, Chn2, 9130019P16Rik, Wipf3, Scrn1, Plekha8, Mturn, Gm28402, Mindy4, Pde1c, Lsm5, Fkbp9, Lancl2,
Vopp1, Nap1l5, Tigd2, Ccser1, ENSMUSG00000097924, Grid2, ENSMUSG00000108242, Qrfprl, Ndnf, Gng12, ENSMUSG00000053442, ENSMUSG00000047905, ENSMUSG00000092746, ENSMUSG00000104690, Foxi3, Thnsl2, Krcc1, Mir8112, Rnf103, Reep1, Mrpl35, St3gal5, Atoh8, Usp39, Tmem150a,
Ggcx, Retsat, Elmod3, Tgoln1, Tcf7l1, Tmsb10, Ctnna2, Eva1a, Tacr1, Hk2, Dok1, Aup1, Htra2, Tlx2, Pcgf1, Mrpl53, ENSMUSG00000087578, 1700003E16Rik, Wdr54, Dctn1, Mob1a, Mir6374, B230319C09Rik, Dguok, ENSMUSG00000098591,
Vax2, ENSMUSG00000098848, Ankrd53, 1700124L16Rik, Tex261, Gm5312, Cyp26b1, Gm5878, Spr, Rab11fip5, Fbxo41, Dusp11, 4930553P18Rik, Add2, Pcyox1, Tia1, ENSMUSG00000101655, Mxd1, Snrnp27, Efcc1, Gm44210, Rab43, Hmces, Gm26636, H1f10,
Gm5577, ENSMUSG00000106591, Rab7, Gata2, Kbtbd12, Abtb1, Gm15612, Podxl2, Tpra1, Plxna1, Slc41a3, Iqsec1, Hdac11, Wnt7a, ENSMUSG00000108804, Xpc, Lsm3, Gm45217, Nr2c2, Trh, Prickle2, Uba3, Frmd4b, Foxp1, Gm20696,
Eif4e3, Prok2, Gm26748, Gxylt2, Crbn, Lrrn1, Itpr1, Bhlhe40, 0610040F04Rik, Arl8b, Edem1, Lmcd1, Srgap3, Gm44081, Lhfpl4, Mtmr14, Cpne9, Prrt3, Emc3, Fancd2, Brk1, Slc6a11, Slc6a1, Hrh1, Tamm41,
Tsen2, Mkrn2, Mbd4, Ift122, Plxnd1, Zfand4, Gm44103, Alox5, Zfp422, Cxcl12, Zfp637, Rasgef1a, Csgalnact2, Ret, Bms1, Zfp248, Zfp9, Ankrd26, Cacna1c, Dcp1b, Wnt5b, B4galnt3, Il17ra, Tmem121b, Hdhd5,
Atp6v1e1, Bid, Pex26, Usp18, Phc1, Rimklb, Gdf3, Slc2a3, Gm5112, Foxj2, Gm26826, Necap1, Lpcat3, Phb2, Emg1, Atn1, Gm45234, Eno2, Tpi1, Cdca3, Usp5, Gpr162, Ptms, Mlf2, Pianp,
Acrbp, 4930557K07Rik, Lpar5, Chd4, Mir7045, Gapdh, Mrpl51, Ncapd2, ENSMUSG00000030337, Ltbr, Cd9, ENSMUSG00000101162, Kcna1, Rad51ap1, Ferry3, Ccnd2, Gm42738, ENSMUSG00000056771, Tead4, Tulp3, Gm26770, ENSMUSG00000107946, Smim10l1, Etv6, Borcs5,
Dusp16, Cdkn1b, Ddx47, Fam234b, H2aj, ENSMUSG00000105415, Wbp11, BC049715, Eps8, Plekha5, Pde3a, ENSMUSG00000100707, St8sia1, Etnk1, Gm26666, Bcat1, Kras, Gm15706, Rassf8, ENSMUSG00000085658, Gm43909, Bhlhe41, Itpr2, Fgfr1op2, Ints13,
Med21, Stk38l, Ppfibp1, Mrps35, Klhl42, Ccdc91, ENSMUSG00000072660, Ergic2, 4732416N19Rik, Dennd5b, Resf1, Bicd1, Myadm, Cnot3, 9430041J12Rik, Rdh13, Gm15494, Gm15873, Syt5, Gm24537, Cox6b2, Tmem238, Shisa7, Zfp579, Fiz1,
Zfp865, Zfp784, Zfp580, Rasl2-9, Zfp444, Gm20715, Zfp606, Zfp329, Zfp110, Zscan22, Zfp446, Mzf1, Nop53, ENSMUSG00000093249, Ehd2, Zfp541, Kptn, Meis3, Inafm1, Gm45508, Tmem160, Gm44589, Ap2s1, Dact3, 9330104G04Rik,
Ppp5c, Hif3a, Psg16, Ccdc61, Nova2, Mypop, ENSMUSG00000074355, Sympk, Foxa3, Dmwd, Meiosin, Eml2, Mir330, Vasp, Ppm1n, Rtn2, Fosb, ENSMUSG00000108854, Ercc2, Klc3, Trappc6a, Bloc1s3, Ppp1r37, Gemin7, Zfp296,
Clasrp, Apoe, Tomm40, Lncob1, Bcam, Gm26600, Cblc, Gm16174, Bcl3, Pvr, ENSMUSG00000090075, Zfp61, Zfp94, Cadm4, Xrcc1, Arhgef1, Atp1a3, Pou2f2, Erf, Pafah1b3, Prr19, Tmem145, Megf8, Lipe, 4732471J01Rik,
Dmac2, Itpkc, Numbl, ENSMUSG00000084974, Sptbn4, Sertad1, Prx, ENSMUSG00000087371, Pld3, 2310022A10Rik, Ttc9b, Map3k10, Psmc4, Dll3, Plekhg2, Paf1, Med29, Lrfn1, Pak4, Samd4b, Fbxo27, Fbxo17, Sirt2, Nfkbib, Gm26604,
Fam98c, ENSMUSG00000099098, Catsperg1, Spint2, Ppp1r14a, Sipa1l3, Zfp84, Zfp30, Zfp27, Mir7668, Gm26920, Zfp566, E130208F15Rik, Lrfn3, Nphs1, Kirrel2, Arhgap33, Psenen, U2af1l4, Gm49396, Kmt2b, Mir3569, Etv2, Usf2, Gm17077,
Wtip, Gpi1, Garre1, Lsm14a, ENSMUSG00000086184, ENSMUSG00000108732, Gm12781, Chst8, Pepd, Cebpa, Gm45091, Slc7a10, Gpatch1, Rhpn2, Cep89, Faap24, Tdrd12, Nudt19, ENSMUSG00000097509, Ankrd27, Pdcd5, Dpy19l3, Zfp536, Gm44573, Gm33989,
Vstm2b, Zfp141, Zfp715, Ctu1, ENSMUSG00000108783, Shank1, Kcnc3, ENSMUSG00000109491, Izumo2, Zfp473, Ptov1, Med25, Fuz, Ap2a1, Cpt1c, Irf3, Bcl2l12, Prr12, Gm45713, Flt3l, Kash5, Tead2, Slc6a16, Ppfia3, Mtag2,
Gm45619, Lin7b, Plekha4, Ppp1r15a, Bcat2, Gm45437, Fut2b, Dbp, Sphk2, Rpl18, ENSMUSG00000003271, Lmtk3, Cyth2, Gm45444, Grwd1, ENSMUSG00000110020, Grin2d, Tmem143, Syngr4, Odad1, ENSMUSG00000109962, Kcnc1, Sergef, Saal1, Uevld,
Spty2d1, Gm32031, Ptpn5, Nav2, Gas2, Nipa2, ENSMUSG00000087178, Nipa1, Herc2, Gm34121, Gabra5, Atp10a, Gm38393, Snrpn, Snurf, Apba2, Entrep2, Aldh1a3, Asb7, Lins1, Adamts17, Pgpep1l, Arrdc4, Gm44946, 1700011C11Rik,
Rgma, A730056A06Rik, Gm44738, St8sia2, Klhl25, ENSMUSG00000052629, ENSMUSG00000059146, Mrps11, Mrpl46, Aen, Acan, Gm26633, Mfge8, Mir9-3hg, ENSMUSG00000108616, Ticrr, Kif7, Pex11a, Wdr93, Mesp1, Mesp2, Ap3s2, ENSMUSG00000097699, Zfp710, Ttll13,
Ngrn, Vps33b, Man2a2, Furin, Crtc3, Iqgap1, Zfp592, Gm44899, Gm44967, Pde8a, Rps17, 2900076A07Rik, Whamm, Ramac, Hdgfl3, Sh3gl3, Gm45089, Adamtsl3, Tlnrd1, ENSMUSG00000097016, Ctxnd1, Zfand6, 2610206C17Rik, Nox4, Grm5,
Ctsc, Prss23, Eed, E230029C05Rik, Ccdc90b, Pcf11, Rab30, ENSMUSG00000074024, Fam181b, ENSMUSG00000054061, Gab2, Ints4, Rsf1, Aamdc, Aqp11, Capn5, ENSMUSG00000097749, Acer3, Lrrc32, Emsy, Uvrag, Gm45185, Map6, Gdpd5, Rps3,
Snord15a, ENSMUSG00000097974, Chrdl2, Pold3, Pgm2l1, Gm34821, Fam168a, Relt, P2ry2, Atg16l2, Clpb, Inppl1, ENSMUSG00000073985, Anapc15, Lrrc51, Numa1, Xntrpc, Rnf121, Xndc1, Nup98, Stim1, Or52n4, Smpd1, Trim3, Taf10,
Mrpl17, Rbmxl2, Tub, Lmo1, Dennd2b, Dennd5a, Tmem41b, Zfp143, ENSMUSG00000073867, Swap70, Ctr9, Eif4g2, Galnt18, Usp47, Parva, Tead1, ENSMUSG00000085945, Bmal1, Btbd10, Far1, Rras2, Copb1, Cyp2r1, ENSMUSG00000030664, Sox6,
Plekha7, Snord14a, Rps13, Gm44777, Xylt1, Gm45153, Rps15a, Syt17, Tmc7, Gde1, Gprc5b, Uqcrc2, Gm45112, Mosmo, ENSMUSG00000097343, Slc68a2, Cdr2, Mettl9, ENSMUSG00000053358, Ndufab1, Plk1, ENSMUSG00000086942, Prkcb, Cacng3, Gm30717,
Kdm8, Nsmce1, Katnip, Gtf3c1, Gsg1l, Nfatc2ip, Gm45141, Tufm, Eif3c, Gm25579, Cln3, Bola2, Slx1b, Mapk3, Gm57854, Ino80e, Hirip3, Taok2, Tmem219, Sez6l2, Asphd1, Pagr1a, Pagr1b, Kif22, Cd2bp2,
Mylpf, Tbc1d10b, Zfp747l1, Zfp764, Fbrs, Rnf40, Cfap119, Gm39090, Orai3, Setd1a, Zfp668, Kat8, Pycard, Gm45205, Trim72, ENSMUSG00000087530, Rgs10, Inpp5f, Sec23ip, Gm44672, Plpp4, Gm45719, Nsmce4a, Htra1, 2310057M21Rik,
Pstk, Hmx3, Bub3, Gpr26, Chst15, Oat, Lhpp, Fam53b, Eef1akmt2, ENSMUSG00000110282, Uros, Bccip, Dhx32, Fank1, Adam12, Dock1, Mgmt, Ebf3, Dpysl4, Inpp5a, Utf1, Mtg1, Syce1, Zfp941, Gm45785,
Sirt3, Psmd13, B4galnt4, Sigirr, Rnh1, Hras, Lrrc56, Eps8l2, Taldo1, Gatd1, Pidd1, Polr2l, Tollip, Brsk2, Dusp8, ENSMUSG00000109958, Ifitm10, Tspan32os, Cd81, R74862, Kcnq1, Gm44732, Cdkn1c, Cars1, ENSMUSG00000086828,
Tnfrsf22, Osbpl5, Mrgpre, Dhcr7, Shank2, Cttn, Gm14376, Fgf3, Fgf4, Saxo5, Zfp358, Pnpla6, Stxbp2, Evi5l, Map2k7, Gm49320, Snapc2, Ccl25, Elavl1, Gm7461, Gm6410, Efnb2, ENSMUSG00000040467, Nalf1, ENSMUSG00000105098,
Abhd13, Lig4, Myo16, 9530052E02Rik, ENSMUSG00000085573, Col4a1, Col4a2, Cars2, Gm45592, Spaca7b, ENSMUSG00000092656, Sox1, Tubgcp3, 4931415C17Rik, Grtp1, ENSMUSG00000099338, Rasa3, Champ1, Tdrp, Arhgef10, Kbtbd11, Gm37844, Xkr5, ENSMUSG00000095766, Nek3,
Vps36, Thsd1, Vdac3, Ikbkb, Ap3m2, ENSMUSG00000054822, Ank1, Gm15816, Nkx6-3, Gpat4, ENSMUSG00000103925, Gins4, Ido1, Fgfr1, Plpp5, Ash2l, Hgsnat, Fnta, Erlin2, Plpbp, ENSMUSG00000091154, Adgra2, Rab11fip1, Adrb3, ENSMUSG00000109674,
Rnf122, Tti2, Snord13, Pofut3, Nrg1, Wrn, Purg, Rbpms, Saraf, Dusp4, Eri1, Mfhas1, Cldn23, Lonrf1, Trmt9b, Sgcz, ENSMUSG00000110236, Tusc3, Fgf20, Micu3, Mir7666, Zdhhc2, Vps37a, Cnot7, Mtmr7,
Slc7a2, Pcm1, Asah1, Mtnr1a, Snx25, Gm15634, Slc25a4, Acsl1, Cenpu, Casp3, Primpol, Irf2, Gm16675, Stox2, Gm31786, Tenm3, ENSMUSG00000100706, Fbxo8, Cep44, Hand2, Hand2os1, Hmgb2, Hpf1, Nek1, Sh3rf1,
ENSMUSG00000109818, Cpe, Psd3, Sh2d4a, Csgalnact1, Lpl, Atp6v1b2, Slc18a1, Zfp930, Gm10033, ENSMUSG00000111594, Zfp868, Zfp866, Gm20422, Pbx4, Tssk6, Hapln4, Nr2c2ap, Borcs8, Rfxank, ENSMUSG00000087408, ENSMUSG00000109523, Klhl26, Crlf1, Fkbp8,
Isyna1, Gm3336, Rab3a, Mpv17l2, Ifi30, ENSMUSG00000110575, Mast3, Mir7240, Ccdc124, Map1s, Myo9b, Haus8, Ocel1, Dda1, Ano8, Ccdc194, Bst2, Jak3, Insl3, Fcho1, Zfp617, Fam32a, Calr3, 1700030K09Rik, Smim7,
Tmem38a, Sin3b, Hmgxb4, Tom1, Gm45822, Hmox1, Arhgap10, ENSMUSG00000097882, Pou4f2, Lsm6, Mmaa, ENSMUSG00000097174, Rnf150, Tbc1d9, ENSMUSG00000074228, Elmod2, Clgn, Ndufb7, Tecr, Dnajb1, Mir1668, Adgrl1, Asf1b, Gm10644, Samd1,
1700067K01Rik, Mir8111, Misp3, Mir1199, Il27ra, Rfx1, C330011M18Rik, D8Ertd738e, Gm50464, Trmt1, Nacc1, G430095P16Rik, Gadd45gip1, Rad23a, Mast1, Hook2, Get3, Trir, Fbxw9, A230103J11Rik, Itfg1, Phkb, Lonp2, N4bp1, ENSMUSG00000098434,
Zfp423, Brd7, Nkd1, Sall1, Tox3, Chd9, Rbl2, Aktip, Gm45290, ENSMUSG00000090778, Irx5, Slc6a2, Amfr, ENSMUSG00000110524, Cpne2, Arl2bp, Pllp, Ccdc102a, Gm31224, Usb1, Zfp319, Csnk2a2, Cfap263, Ndrg4, Cnot1,
4930513N10Rik, Slc38a7, Got2, Cdh11, Tk2, Cmtm3, Cmtm4, Dync1li2, ENSMUSG00000110630, Terb1, Nae1, Ca7, Ciao2b, Phaf1, E2f4, Slc9a5, Kctd19, Lrrc36, Zdhhc1, Hsd11b2, Atp6v0d1, ENSMUSG00000104168, Ripor1, Agrp, Gm5914,
Cenpt, Nutf2, ENSMUSG00000110586, Pskh1, Psmb10, Dus2, Ddx28, Esrp2, 1810019D21Rik, Cdh3, Cdh1, Tango6, Terf2, Mir7075, Cyb5b, Rps18-ps3, Nfat5, Wwp2, Zfhx3, Dhodh, Atxn1l, Calb2, Cmtr2, St3gal2, Aars1,
Exosc6, Pdpr, Glg1, Rfwd3, Wdr59, Bcar1, Adat1, ENSMUSG00000089723, Maf, Atmin, Gcsh, Cmip, Necab2, Mbtps1, Adad2, Cotl1, Klhl36, Zdhhc7, A130014A01Rik, A330074K22Rik, 1700016A09Rik, Clmb, Cox4i1, Emc8, Gm27021,
Irf8, Foxf1, ENSMUSG00000098560, Mthfsd, Foxc2, Zcchc14, ENSMUSG00000097812, Mir7237, Zfp469, Cyba, Mvd, Snai3, Cdt1, Trappc2l, Galns, Cbfa2t3, Spg7, Rpl13, ENSMUSG00000064450, Chmp1a, Spata33, Cdk10, Spata2l, ENSMUSG00000097637, Vps9d1,
Zfp276, Tubb3, Nup133, Gm45890, Pgbd5, Cog2, Arv1, Ttc13, Kcnk1, Rbm34, Pard3, Nrp1, Mir1903, Cwf19l2, Cep126, Arhgap42, Cep57, Fam76b, Sesn3, Endod1, Amotl1, ENSMUSG00000059658, Panx1, Med17, Bkgd,
Taf1d, Cep295, Slc36a4, Fat3, Chordc1, Zfp426, Zfp266, Fbxl12, Ubl5, Olfm2, Mrpl4, Icam4, Icam5, Gm26592, Slc44a2, Gm39302, Dnm2, Ldlr, ENSMUSG00000097155, Spc24, Prkcsh, Odad3, Elavl3, Zfp653, Gm16845,
Gm49318, Acp5, Zfp809, Zfp810, Bmper, Eepd1, Jam3, Igsf9b, Opcml, Ntm, Adamts8, Aplp2, Nfrkb, Kcnj5, Ets1, Tirap, Cdon, Pus3, Chek1, Fez1, Pknox2, Ccdc15, Msantd2, Tbrg1, Gramd1b,
Clmp, Ubash3b, ENSMUSG00000093745, Grik4, Arhgef12, Nectin1, A030010E16Rik, Rnf26, Gm26737, Gm49380, Mcam, ENSMUSG00000097617, C2cd2l, Vps11, Slc37a4, Cenatac, Bcl9l, Tmem25, Gm48702, Kmt2a, ENSMUSG00000110773, Atp5mg, ENSMUSG00000111082, Fxyd6, Sidt2,
Bud13, 4930448E22Rik, ENSMUSG00000110767, Cadm1, Zbtb16, Htr3a, Ttc12, Tex12, Dlat, Ppp2r1b, Sik2, Mir34b, Mir34c, 2010007H06Rik, Pou2af3, Arhgap20, Zc3h12c, Ddx10, 4930550C14Rik, Npat, Atm, Acat1, Dnaja4, Skic8, Ireb2,
Psma4, AY074887, Etfa, Rcn2, Tspan3, Gm47175, Snx33, Snupn, Ptpn9, ENSMUSG00000074284, Sin3a, Man2c1, Man2c1os, Commd4, Rpp25, Fam219b, ENSMUSG00000097445, Ulk3, Csk, Cyp1a1, Edc3, Arid3b, Ubl7, Stoml1, Insyn1,
Cd276, ENSMUSG00000103486, Hcn4, Gm47271, Parp6, Myo9a, Senp8, Uaca, Glce, Mir5133, Spesp1, Cln6, Map2k5, Aagab, Iqch, Smad6, Rpl4, Zwilch, Snapc5, Map2k1, Tipin, Megf11, Rab11a, Dennd4a, Igdcc4,
ENSMUSG00000095892, Clpx, Pdcd7, Spg21, Plekho2, Rbpms2, Oaz2, Csnk1g1, Snx1, Fbxl22, Usp3, Tpm1, M5C1000I18Rik, C2cd4b, Vps13c, Rora, Rnf111, Mindy2, Adam10, Myzap, Cgnl1, Tcf12, Tex9, Pygo1, Gm20649,
Onecut1, Atosa, Arpp19, ENSMUSG00000111545, Tmod3, Elovl5, Fbxo9, ENSMUSG00000065037, C920006O11Rik, Gsta4, Dppa5a, Ddx43, ENSMUSG00000090724, Cgas, Slc17a5, Cd109, Cdc50a, 4930429F24Rik, Myo6, Hmgn3, Gm29054, Ttk, Tent5a, Tpbg, ENSMUSG00000056031,
Dop1a, Rwdd2a, Pgm3, Snap91, Cyb5r4, 9430037G07Rik, Adamts7, Tbc1d2b, Plscr1, Plscr4, Chst2, Gm37805, Paqr9, Tfdp2, ENSMUSG00000101615, Spsb4, Clstn2, Copb2, ENSMUSG00000051074, Prr23a1, Faim, Pik3cb, Mras, Armc8, Dzip1l,
Ppp2r3a, Ephb1, Amotl2, Rab6b, Srprb, Topbp1, Nphp3, Gm33054, Mrpl3, Nudt16, Atp2c1, Col6a6, Wdr82, Ppm1m, Twf2, Rpl29, Parp3, Rrp9, Tex264, Dcaf1, Manf, ENSMUSG00000090207, Mapkapk3, Cacna2d2, Tusc2,
Gnai2, Sema3f, Rbm5, Rbm6, Mon1a, Camkv, Inka1, Gmppb, Bsn, Gm37230, Gm37247, Amt, Rhoa, Tcta, Gm37401, Klhdc8b, Ccdc71, Usp19, Dalrd3, Arih2, Nckipsd, ENSMUSG00000103785, Slc26a6, Uqcrc1, Shisa5,
Nme6, ENSMUSG00000070282, Cspg5, Mir6236, Kif9, Klhl18, Setd2, Mir8107, Pth1r, Als2cl, Tmie, Trank1, Arpp21, Pdcd6ip, Ubp1, Cnot10, Dync1li1, Cmtm7, Osbpl10, Tgfbr2, Rbms3, ENSMUSG00000097240, Azi2, Golga4, Ctdspl,
Gm2415, Plcd1, Slc22a14, Exog, 4930516B21Rik, Scn5a, Csrnp1, ENSMUSG00000111639, Slc25a38, Mobp, Myrip, 5830454E08Rik, Trak1, Vipr1, Lyzl4, Ss18l2, Klhl40, Gm47108, Pomgnt2, ENSMUSG00000111873, Snrk, Ano10, Tcaim, Zfp105, Lars2,
Limd1, Ccr9, Slc6a20a, Gm17200, Lztfl1, Fyco1, Usp27x, Gm14379, Flicr, Ppp1r3f, Syp, Praf2, Pim2, Pqbp1, Timm17b, Gm14820, Suv39h1, Wdr13, Tbc1d25, Ebp, Porcn, Lancl3, Mid1ip1, Bcor, Mpc1l,
1810030O07Rik, Med14, Gm14634, Cask, Maoa, Chst7, Slc9a7, Jade3, Ndufb11, Rbm10, Uba1, Cdk16, Syn1, Lonrf3, Akap17b, Nkrf, Rpl39, Ndufa1, Rnf113a1, Rhox2-ps, Zbtb33, Lamp2, Mcts1, C1galt1c1, Stag2,
Apln, Elf4, Rap2c, Hs6st2, Gpc3, ENSMUSG00000086173, Phf6, Hprt1, ENSMUSG00000087365, Ints6l, Fhl1, Htatsf1, Zic3, Atp11c, Hapstr2, Sox3, ENSMUSG00000087565, Fmr1, ENSMUSG00000098736, Mtmr1, Hmgb3, Vma21, F8a, Pnck, Slc6a8,
Idh3g, Ssr4, Pdzd4, Mecp2, Flna, Rpl10, Atp6ap1, Plxna3, ENSMUSG00000015290, Slc10a3, Dkc1, F8, Fundc2, Prkx, Tab3, Nr0b1, Pola1, Pdk3, Klhl15, Fam90a1b, Apoo, Spin4, Amer1, Las1l, Eda2r,
Pja1, Igbp1, Slc7a3, Foxo4, Med12, Nono, Ftx, ENSMUSG00000099126, Slc16a2, Rlim, Nexmif, Abcb7, Uprt, Zdhhc15, Atp7a, Pgk1, Chmp1b2, Tent5d, Diaph2, Armcx4, B230119M05Rik, Zcchc18, Morc4, Acsl4, Ammecr1,
Alg13, Apex2, Gnl3l, Fgd1, Tsr2, Phf8, Ribc1, Smc1a, Kdm5c, Gpr143, Usp51, Mageh1, 9530051G07Rik, Ubqln2, Sat1, Sms, Mbtps2, ENSMUSG00000081222, Cnksr2, Eif1ax, Map7d2, Bclaf3, Map3k15, Pdha1, Gpm6b,
Ofd1, Trappc2, Tceanc, Tmsb4x, Msl3

Transcription factor: Mycn (Mycn proto-oncogene, bHLH transcription factor)
